Disease: Graves' disease
Species: Rattus norvegicus
Database: Rat Genome Database disease ontology annotations
Description: An autoimmune disease of endocrine system that involves production of excessive amount of thyroid hormones, located in thyroid gland.
Identifier: DOID:12361
Synonyms: autoimmune hyperthyroidism; Basedow's disease; Basedow disease; Basedows disease; exophthalmic goiter; exophthalmic goiters
Parent terms: is a autoimmune disease of endocrine system; is a goiter; is a hyperthyroidism; is a orbital disease
Child terms with annotated genes: Graves ophthalmopathy (22)
Evidence codes: ISO sequence orthology

Genes annotated directly (64):
- Tnf (tumor necrosis factor): susceptibility, ISO PMID:15219383; ISO PMID:17348243; ISO PMID:19732761
- Esr2 (estrogen receptor 2): susceptibility, ISO PMID:17941906
- Alpl (alkaline phosphatase, biomineralization associated): ISO from ClinVar PMID:10332035
- Cd40 (CD40 molecule): ISO PMID:12593727 | onset, ISO PMID:18755875
- Tnfrsf8 (TNF receptor superfamily member 8): ISO from CTD PMID:16372246
- Il18 (interleukin 18): ISO PMID:12689659
- RT1-Ba (RT1 class II, locus Ba): susceptibility, ISO PMID:8706297
- Tg (thyroglobulin): ISO PMID:14636875; ISO PMID:22662162; ISO from CTD PMID:33132244; 1 more | treatment, ISO PMID:17550957
- Ctla4 (cytotoxic T-lymphocyte-associated protein 4): ISO PMID:10369864; ISO from CTD PMID:19731979; ISO PMID:9672157 | susceptibility, ISO PMID:10404810; ISO PMID:12780750; ISO PMID:14986169; 2 more
- Cd40lg (CD40 ligand): treatment, ISO PMID:8875745
- RT1-Db1 (RT1 class II, locus Db1): susceptibility, ISO PMID:11263477; ISO PMID:15219383; ISO PMID:21307958
- Adrb2 (adrenoceptor beta 2): susceptibility, ISO PMID:17143563
- Rspo4 (R-spondin 4): ISO from ClinVar PMID:25741868
- Vegfa (vascular endothelial growth factor A): ISO PMID:22771446
- Il1b (interleukin 1 beta): ISO PMID:16025481; ISO PMID:2674184
- Tnfsf8 (TNF superfamily member 8): ISO from CTD PMID:16372246
- Cyp1a1 (cytochrome P450, family 1, subfamily a, polypeptide 1): ISO PMID:19903800
- Stat4 (signal transducer and activator of transcription 4): ISO PMID:16195404
- Btnl2 (butyrophilin-like 2): onset, ISO PMID:24684463
- Il13 (interleukin 13): disease progression, ISO PMID:21235536 | susceptibility, ISO PMID:15483090
- Il4 (interleukin 4): ISO from CTD PMID:33132244
- Il23r (interleukin 23 receptor): susceptibility, ISO PMID:18073300
- Icam1 (intercellular adhesion molecule 1): ISO PMID:12357047 | onset, ISO PMID:14557478
- Ifih1 (interferon induced with helicase C domain 1): ISO from CTD PMID:17535987
- RT1-Bb (RT1 class II, locus Bb): susceptibility, ISO PMID:10468909; ISO PMID:11272094
- C4b (complement C4B): ISO PMID:21943165
- Fas (Fas cell surface death receptor): ISO PMID:11422195
- Cd4 (Cd4 molecule): ISO from CTD PMID:33132244
- B3gnt2 (UDP-GlcNAc:betaGal beta-1,3-N-acetylglucosaminyltransferase 2): ISO from CTD PMID:22446963
- Igf1 (insulin-like growth factor 1): ISO PMID:9857239
- Vdr (vitamin D receptor): ISO PMID:11134121; ISO from GAD PMID:15118671; ISO PMID:16100768; 2 more
- Il6r (interleukin 6 receptor): ISO from CTD PMID:16372246 | disease progression, ISO PMID:12818091
- Il17a (interleukin 17A): ISO from CTD PMID:33132244 | susceptibility, ISO PMID:22816799
- Il2 (interleukin 2): ISO PMID:2279527
- Stat6 (signal transducer and activator of transcription 6): ISO PMID:15117875
- Adipoq (adiponectin, C1Q and collagen domain containing): ISO PMID:20583542 | severity, ISO PMID:18997483
- Ifng (interferon gamma): ISO PMID:15544617; ISO PMID:2125901; ISO from CTD PMID:33132244 | susceptibility, ISO PMID:16970687; ISO PMID:9848715 | treatment, ISO PMID:15068623
- Tgfb1 (transforming growth factor, beta 1): ISO from CTD PMID:33132244
- Rnaset2 (ribonuclease T2): ISO from CTD PMID:21841780
- Cat (catalase): treatment, ISO PMID:12919155
- Gc (vitamin D binding protein): ISO from CTD PMID:12050214 | susceptibility, ISO PMID:12050214; ISO PMID:16868893
- Fkbp1b (FKBP prolyl isomerase 1B): ISO PMID:15497458
- Col4a1 (collagen type IV alpha 1 chain): ISO from ClinVar PMID:25741868
- Ptpn22 (protein tyrosine phosphatase, non-receptor type 22): ISO PMID:15504986; ISO PMID:18687223; ISO from CTD PMID:21190368
- Ogg1 (8-oxoguanine DNA glycosylase): ISO PMID:21465496
- Igf1r (insulin-like growth factor 1 receptor): ISO PMID:18832736
- Il6 (interleukin 6): ISO from CTD PMID:16372246; ISO PMID:21235536 | disease progression, ISO PMID:12818091
- Pdcd1 (programmed cell death 1): ISO from CTD PMID:33132244
- Serpine1 (serpin family E member 1): ISO PMID:22385289 | treatment, ISO PMID:11980614
- Mthfr (methylenetetrahydrofolate reductase): susceptibility, ISO PMID:20941748
- Eng (endoglin): ISO from ClinVar PMID:17576681
- Lta (lymphotoxin alpha): ISO PMID:1346144
- Dnmt1 (DNA methyltransferase 1): treatment, ISO PMID:23039890
- Arid5b (AT-rich interaction domain 5B): ISO from CTD PMID:22446963
- RT1-CE13 (RT1 class I, locus CE13): ISO PMID:8894996 | onset, ISO PMID:2401095 | susceptibility, ISO PMID:12694583; ISO PMID:23329888; ISO PMID:8096501
- Il3 (interleukin 3): ISO PMID:20332709
- C4a (complement C4A (Rodgers blood group)): ISO PMID:21943165
- Il10 (interleukin 10): ISO PMID:19250272; ISO PMID:19882211; ISO PMID:21424183
- Tp53 (tumor protein p53): susceptibility, ISO PMID:17980001
- Itgb3 (integrin subunit beta 3): ISO PMID:23109646
- Tshr (thyroid stimulating hormone receptor): ISO PMID:11887032; ISO PMID:19244275; ISO from CTD PMID:1955520; 5 more | treatment, ISO PMID:24518168
- Tpo (thyroid peroxidase): ISO from CTD PMID:33132244
- Gstp1 (glutathione S-transferase pi 1): susceptibility, ISO PMID:17980001
- Tshb (thyroid stimulating hormone subunit beta): ISO from CTD PMID:33132244

Shown not to apply (12):
- Ptpn22 : no association, ISO PMID:17608818
- Il18 : no association, ISO PMID:16571086
- Lta : no association, ISO PMID:7928443
- Vdr : no association, ISO PMID:11134121; ISO PMID:16279845
- Cd40 : no association, ISO PMID:15307939
- Tshr : no association, ISO PMID:21155717
- Tg : no association, ISO PMID:18656705
- Il10 : no association, ISO PMID:15497451
- Ctla4 : no association, ISO PMID:9861324
- Esr2 : no association, ISO PMID:11180758
- Icam1 : no association, ISO PMID:17873320
- Il23r : no association, ISO PMID:19021011

Further genes annotated to more specific terms (8):
Ca1, Ccl2, Il1a, Il1rn, Kif1a, Pparg, Ptgs2, Scd
